GO term: primary miRNA binding
Species: Rattus norvegicus
Database: Gene Ontology annotations
Description: Binding to a primary microRNA (pri-miRNA) transcript, an RNA molecule that is processed into a short hairpin-shaped structure called a pre-miRNA and finally into a functional miRNA. Both double-stranded and single-stranded regions of a pri-miRNA are required for binding.
Identifier: GO:0070878
Synonyms: pri-miRNA binding; primary microRNA binding
Parent terms: is a RNA binding
Aspect: molecular function
Evidence codes: IBA biological aspect of ancestor; IEA electronic annotation; ISO sequence orthology

Genes annotated directly (2):
- Dgcr8 (DGCR8 microprocessor complex subunit): enables, IBA; IEA; ISO
- Smad1 (SMAD family member 1): enables, ISO

Genes annotated directly: enables, IEA; ISO (8):
- Pus10 (pseudouridine synthase 10)
- Ezh2 (enhancer of zeste 2 polycomb repressive complex 2 subunit)
- Srf (serum response factor)
- Ddx5 (DEAD-box helicase 5)
- Ddx3x (DEAD-box helicase 3, X-linked)
- Drosha (drosha ribonuclease III)
- Stat3 (signal transducer and activator of transcription 3)
- Srsf3 (serine and arginine rich splicing factor 3)
